# AK002107

Organism: Homo sapiens
Source: LncTarD

Positively regulated targets (1):
- TGFBR1 (transforming growth factor beta receptor 1): Hepatocellular carcinoma, ceRNA(miR-140-5p), cell proliferation(+);cell invasion(+);colony formation(+); Hepatocellular carcinoma, ceRNA(miR-140), cell proliferation(+);colony formation(+);cell invasion(+); PMID 30943320, 34907642
